morphine
Homo sapiens, DSigDB

Evidence: ChEMBL activity

Targets (2):
- ABCB1 (ATP binding cassette subfamily B member 1)
- OPRM1 (opioid receptor mu 1)
